Relations of Homo sapiens KLK15 in MSigDB transcription factor motif sets, through Pathway Commons

KLK15 has its expression controlled by ESRRA; MAZ; NR3C1; NR6A1; SF1.